Transcription factor: ZMAT4 (zinc finger matrin-type 4)
Species: Homo sapiens
Database: ChEA3, GTEx co-expression library
Content: the 300 genes whose expression follows the factor's most closely across GTEx samples

Co-expressed genes (300):
EPHX4, NRGN, LRTM2, CACNG3, C11orf87, DLGAP2, MGAT5B, LINC01122, BAIAP2-DT, SH2D5, GRIN2B, FRMPD4, CHN1, KHDRBS2, ADGRB2, GRIA3, KCNF1, CRACDL, NGEF, CAMK1G, KCNJ4, FBXL16, SNX32, ITPKA, FOXG1,
PRMT8, TMEM132D, C2orf80, LRRC7, JAKMIP1, KCNQ3, CALM3, DPF1, VSTM2A-OT1, ARF3, AGBL4, CHST1, CDH8, SNTG1, CHRM1, KCTD16, VSTM2A, GABRB3, CDK5R2, CHRNB2, RIMS4, CYP46A1, CPLX1, LRRTM1, CSRNP3,
CIT, CDH9, ARNT2, NETO1, TAGLN3, RAB6B, SLITRK5, DCTN1-AS1, RAB3A, NRSN1, SEPTIN5, DGKI, CAMKV, PCDH8, PTPRD-DT, PLPPR5, CYRIA, ATP6V1H, FAIM2, CDK5, NSF, LMTK3, PRKCB, PACSIN1, MAP1A,
NPM2, AJAP1, KCNV1, STK32C, KCNH3, PPP2R2B, SNPH, GABRA4, KIF3C, MIR124-2HG, SLC25A23, GRIN1, KIAA1549L, PPP3R1, REEP5, THY1, ZNF365, ACTR3B, KIF5A, LIN28B-AS1, BTBD8, DLG4, MYT1L, SLC39A10, DACH2,
NRG3, MAPK10, GNG3, SYT5, CACNA1I, ATCAY, IDS, LRRTM4, STMN3, DLGAP3, LRRTM2, GRID1, HAR1B, DOCK3, LRRC4C, PPP3CA, SULT4A1, LINC01361, NRSN2, TESPA1, PHF24, WNT10B, RGS4, TUNAR, MORN4,
PTPRN2, PRKAR1B, KCNIP4, JPH3, ST8SIA3, RTN3, GLRB, SMIM45, FAM81A, CASKIN1, BEX5, RGS7, BEX2, GPR45, ASPNAT, LRRTM3, COL26A1, TSPAN7, EFNB3, SHANK2, CSMD1, KCNAB2, ELFN2, PTPRT, CACNA1E,
AK5, ICAM5, ABI2, PLPPR4, PPP1R16B, NCDN, LMO3, PLCB1, GAD1, ANKRD34C-AS1, HCN2, KIRREL3, KCNIP3, ARPP19, NDFIP1, KCNK4, PPP2R2C, DCX, ARHGEF9, FDX2, BRINP1, BRSK1, SP9, GAL3ST3, DGKB,
SVOP, LINC01250, STOML1, CA11, RIMKLA, PIANP, MAP7D2, LINC02389, ADGRB1, GRIA2, SERP2, PNMA2, CAMKK1, DLG2, SLC4A10, PRRT3, MAP3K10, NSG2, CTNNA2, BTBD9, OR14I1, C1QTNF4, YJEFN3, SYN2, NECAB1,
SHISA7, FXYD7, PPP4R4, SAMD12, CFAP20DC-AS1, CAMK2A, ANKS1B, SPRYD3, MAGEE1, RAPGEF4-AS1, HECW1, CELF5, LINGO1, CREG2, LINC01551, JPH4, GRM7, BEX4, ASTN1, RIMS3, SERPINI1, PPFIA2, NECAB2, CLEC2L, CAMK2N1,
C1orf216, MAP2, NYAP1, CHST10, LINC01793, GNB1, GPR158-AS1, SHISA9, LGI3, PSD, PNMA8B, SLC24A2, LGI1, ATP9A, OLFM1, ANKRD24, AP1S1, LZTS1, PREPL, NLK, ATL1, CEND1, DPP10, CNTNAP2, AKAP5,
BRINP2, KCTD17, FAM120A2P, CAMK1D, DPP6, GABRG2, RNF208, ABHD8, NIM1K, ATRNL1, SYN1, SCAMP5, RPH3A, SEPTIN3, KCNC2, TSPYL1, SORCS3, CTXN2, PI4KA, PLPPR3, RPRML, NCS1, LINC02282, CABP1, GDAP1L1,
LINC01123, FBXO41, NELL2, HSD11B1L, WASF1, DRC11, GABRA2, CGREF1, GRIN2A, SLC1A2, GPRASP3, OLFM3, CDIP1, NOVA2, CDK5R1, KBTBD11, WSB2, GAP43, OCIAD1, SCN1A, NEFM, FAM163B, TPPP, GNAO1, EPB41L1
